Chronic Kidney Insufficiency
Homo sapiens, Enrichr library DisGeNET

Set type: genes associated with a disease
Resource: https://www.disgenet.org

Genes (28):
- AGTR1 (angiotensin II receptor type 1)
- AOC3 (amine oxidase copper containing 3)
- APOL1 (apolipoprotein L1)
- CST3 (cystatin C)
- GH1 (growth hormone 1)
- GSTP1 (glutathione S-transferase pi 1)
- HAMP (hepcidin antimicrobial peptide)
- HNF1B (HNF1 homeobox B)
- HSD17B6 (hydroxysteroid 17-beta dehydrogenase 6)
- IGF1 (insulin like growth factor 1)
- IL19 (interleukin 19)
- KLK1 (kallikrein 1)
- LCN2 (lipocalin 2)
- LPA (lipoprotein(a))
- MRGPRF (MAS related GPR family member F)
- MT2A (metallothionein 2A)
- NGF (nerve growth factor)
- NOS3 (nitric oxide synthase 3)
- PON1 (paraoxonase 1)
- RBFOX2 (RNA binding fox-1 homolog 2)
- REN (renin)
- RETN (resistin)
- SOD2 (superoxide dismutase 2)
- TLR4 (toll like receptor 4)
- TNFRSF11B (TNF receptor superfamily member 11b)
- TXNRD1 (thioredoxin reductase 1)
- UCP1 (uncoupling protein 1)
- VEGFA (vascular endothelial growth factor A)
